Organism: Homo sapiens
Source: Enrichr library Rare Diseases AutoRIF Gene Lists
Set type: genes associated with a disease
Resource: https://amp.pharm.mssm.edu/geneshot/

Genes (61):
- ARSB (arylsulfatase B)
- ARSL (arylsulfatase L)
- BLM (BLM RecQ like helicase)
- BORA (BORA aurora kinase A activator)
- CA2 (carbonic anhydrase 2)
- CD14 (CD14 molecule)
- CD4 (CD4 molecule)
- COL11A1 (collagen type XI alpha 1 chain)
- COL1A1 (collagen type I alpha 1 chain)
- COL2A1 (collagen type II alpha 1 chain)
- CTNS (cystinosin, lysosomal cystine transporter)
- CTSD (cathepsin D)
- CTSH (cathepsin H)
- CTSK (cathepsin K)
- ENPP1 (ectonucleotide pyrophosphatase/phosphodiesterase 1)
- EPM2A (EPM2A glucan phosphatase, laforin)
- FBN1 (fibrillin 1)
- FGFR3 (fibroblast growth factor receptor 3)
- GAL (galanin and GMAP prepropeptide)
- GNPTAB (N-acetylglucosamine-1-phosphate transferase subunits alpha and beta)
- GNPTG (N-acetylglucosamine-1-phosphate transferase subunit gamma)
- GZMA (granzyme A)
- GZMB (granzyme B)
- HEXA (hexosaminidase subunit alpha)
- IDS (iduronate 2-sulfatase)
- IDUA (alpha-L-iduronidase)
- IGF1R (insulin like growth factor 1 receptor)
- IGF2R (insulin like growth factor 2 receptor)
- LACRT (lacritin)
- LAMP1 (lysosome associated membrane protein 1)
- LAMP2 (lysosome associated membrane protein 2)
- M6PR (mannose-6-phosphate receptor, cation dependent)
- MATN3 (matrilin 3)
- MCOLN1 (mucolipin TRP cation channel 1)
- MCOLN2 (mucolipin TRP cation channel 2)
- MCOLN3 (mucolipin TRP cation channel 3)
- MSN (moesin)
- MYO5B (myosin VB)
- NEU1 (neuraminidase 1)
- NEU3 (neuraminidase 3)
- NEU4 (neuraminidase 4)
- NFATC1 (nuclear factor of activated T cells 1)
- NPC1 (NPC intracellular cholesterol transporter 1)
- NUCLEOLIN (nucleolin multifunctional protein)
- OSM (oncostatin M)
- PDGFB (platelet derived growth factor subunit B)
- PDGFRB (platelet derived growth factor receptor beta)
- PHEX (phosphate regulating endopeptidase X-linked)
- POLE (DNA polymerase epsilon, catalytic subunit)
- PRKN (parkin RBR E3 ubiquitin protein ligase)
- REN (renin)
- SERPINF1 (serpin family F member 1)
- SKIC3 (SKI3 subunit of superkiller complex)
- SMARCAL1 (SNF2 related chromatin remodeling annealing helicase 1)
- SMPD1 (sphingomyelin phosphodiesterase 1)
- SP1 (Sp1 transcription factor)
- TLR4 (toll like receptor 4)
- TRAPPC2 (trafficking protein particle complex subunit 2)
- TRPM1 (transient receptor potential cation channel subfamily M member 1)
- TRPS1 (transcriptional repressor GATA binding 1)
- TRPV4 (transient receptor potential cation channel subfamily V member 4)

Gene set: Mucolipidosis type 4
